Gene set: Ross River virus E3 protein
Species: Homo sapiens
Database: Enrichr library Virus-Host PPI P-HIPSTer 2020
Set type: human proteins that interact, or are predicted to interact, with a virus or viral protein
Resource: http://phipster.org/

Genes (9):
ARHGEF4, BAG3, CDK2, CUL1, EGFR, GRB2, SRC, STAT1, STAT3
